KRTAP5-9
Homo sapiens, miEAA, miRTarBase mature

microRNAs (17):
- hsa-miR-1199-5p
- hsa-miR-125a-5p
- hsa-miR-125b-5p
- hsa-miR-1288-5p
- hsa-miR-30a-3p
- hsa-miR-30d-3p
- hsa-miR-30e-3p
- hsa-miR-3942-3p
- hsa-miR-4319
- hsa-miR-498-5p
- hsa-miR-5088-5p
- hsa-miR-5100
- hsa-miR-627-3p
- hsa-miR-6751-3p
- hsa-miR-6786-3p
- hsa-miR-6807-5p
- hsa-miR-7976
